Transcription factor: ZNF672 (zinc finger protein 672)
Species: Homo sapiens
Database: ChEA3 tissue library, liver
Content: genes co-expressed with the factor in samples of this tissue

Co-expressed genes (300):
GPAA1, ZNF687, THEM6, SLC39A3, C1orf35, ALDH16A1, MED16, CLN6, VPS28, FAM222A, EGLN2, PUF60, HGH1, PYCR3, PSMD4, SAC3D1, ZNF696, SHARPIN, TRABD, CHST13, NR1H2, BRAT1, IRF2BP1, JMJD4, IGSF8,
JTB, FLAD1, SCAMP3, GSDMD, RPS5, KLHDC3, FBXW5, MRPL55, TMEM161A, MLST8, KRTCAP2, PYCR2, GFUS, SF3B4, ZBTB7B, CYC1, ALG3, RP11-514P8.6, ABCD1, GLMP, DPM3, TMUB1, PFDN2, NOXA1, ZNF524,
LRP3, MZT2B, GUK1, DHX34, PPP1R16A, MAF1, NAXE, NAIF1, THAP7, STX10, ASB16, ACOT8, SCAND1, IDH3G, WDR18, MXD3, NECAB3, NCKIPSD, USP21, NAPRT, NFKBIL1, RNPEPL1, TRMT2A, SLC48A1, YDJC,
ERI3, VPS51, STRN4, MZT2A, CTSD, TMEM9, ZNF219, PYGO2, ARF1, COMMD5, ZNF574, RAB11B, FAM3A, ADCK5, APBA3, CYBC1, MAP3K11, RBCK1, ANKRD16, TIGD5, VPS72, ADISSP, GLI4, FAU, CDC42EP4,
ATG9A, NDUFS8, DNPH1, NR2F6, IDH3B, RBM42, MRM1, UCKL1, TELO2, MIB2, COX8A, HSF1, PGLS, TRIM47, ALG12, ZC3H3, TECPR1, RTN4R, OXLD1, AJM1, NDUFB7, C19orf25, BOP1, SNAP47, NCLN,
TBL3, KCNG2, MZF1, BORCS8, RNH1, PTGES2, WDR13, POP7, YIF1B, TMEM150B, AARS2, TMEM115, TRMT61A, FAAP100, ZNF580, DOHH, RPS28, ZFPL1, E4F1, SIGMAR1, PIN1, PFKL, KEAP1, CTD-2192J16.22, AP1M1,
PAQR4, UBL7, TAF10, RPLP1, EIF3K, REX1BD, YIPF3, GBA1, FASTK, IDUA, SAMD10, ZNF787, MRPS21, B3GAT3, SARS2, DUS3L, CCDC142, EEFSEC, PARP10, EXOSC4, MON1A, DDX39A, ZNF444, SLC33A2, H2AX,
APOE, DENND4B, SNAPIN, IP6K1, MEA1, CLPP, NT5C, SIVA1, CST3, GPR137, C19orf47, NME3, NLRX1, SGTA, SPRYD3, HDAC11, NUBP2, ABHD8, ABCB8, KMT5C, RAB4B, PAK4, BLOC1S3, POLRMT, TSLIG3C,
CENPM, SSNA1, ZFTRAF1, BOLA1, EEF1D, SH3BP5L, CEP131, RPL36, ZNF500, PIGT, PCED1A, GRINA, RP11-460E7.8, MRPS26, CHLSN, SLC26A1, UBA52, ZNHIT2, AMIGO3, MVB12A, CPTP, ARF5, RPS26, ZNF668, MIF,
KLHL22, CHCHD2, PSMB4, SNRPA, LSM7, TSNARE1, PNKP, TRAPPC5, GMPPB, FBXL8, TYSND1, PPP5C, ARHGEF39, NDUFA11, TOR2A, AC009237.8, OPLAH, NDUFS6, MRPL38, BORCS6, RCCD1, CLDN3, ATP5MC2, SLX1A, SLC25A39,
PREB, TM7SF2, LRRC14, MAGIX, ACBD6, FGFR4, RPS27, FKBP8, CXXC1, NINJ1, H2AJ, LAGE3, NAA80, C1orf159, COPE, TIMM10, TMEM175, BOLA2, ZDHHC12, CCDC22, SNX15, AP2A1, HSPB1, PKMYT1, SCRIB,
ASLP1, TIMM13, MRPS18A, SLC25A1, ZNF628, MYH14, TOP1MT, TUBG1, ANKRD54, TONSL, HM13, MGRN1, SLC39A1, LMF2, LYSMD1, ABHD14A, HSPBP1, HGS, PIF1, SLC38A10, GTPBP6, PCIF1, MRPS34, ZNF837, CAPN15
